HP_ABNORMAL_CIRCULATING_HEPATIC_TRANSAMINASE_CONCENTRATION
Homo sapiens, MSigDB 2026.2.Hs, Human Phenotype Ontology

Abnormal circulating hepatic transaminase concentration. Any deviation from the normal concentration in the blood circulation of alanine aminotransferase or aspartate aminotransferase. []

Exact source: HP:0430135

Members (389):
ABCB11, ABCB4, ABCD1, ABCD3, ABCG5, ABCG8, ABHD5, ACAD9, ACADM, ACADVL, ACOX1, ACSF3, ACSL5, ADA2, ADAR, ADK, AGL, AGPAT2, AHCY, AIFM1, AKR1D1, ALAS2, ALDOA, ALDOB, ALG11,
ALG12, ALG6, ALG8, ALMS1, ALPK3, AMACR, AMOTL1, AP1B1, AP1S3, APOB, APOE, ARID2, ARL6, ASAH1, ASL, ATM, ATP6AP1, ATP6AP2, ATP7B, ATP8B1, ATRX, B4GALT1, BAAT, BBIP1, BBS1,
BBS10, BBS12, BBS2, BBS4, BBS5, BBS7, BBS9, BCAP31, BCAT2, BCS1L, BICRA, BMP2, BNIP1, BORCS8, BRCA1, BRCA2, BSCL2, C1QBP, CALR, CAV3, CAVIN1, CBS, CC2D2A, CD46, CDKN2A,
CEACAM3, CEACAM6, CEP164, CEP19, CEP290, CFAP418, CFH, CFI, CFTR, CILK1, CLCA4, CLPB, COG2, COG4, COG5, COG6, COG7, COG8, COQ4, CORIN, COX16, COX5A, CPT1A, CPT2, CSPP1,
CYC1, CYP7B1, DCDC2, DCTN4, DDOST, DEF6, DGUOK, DHDDS, DLD, DMD, DNAJC19, DNAJC21, DOCK2, DOLK, DPAGT1, DPM1, DPM2, DPM3, DPYS, EARS2, EDNRA, EFL1, EIF2AK3, EPG5, ERCC4,
ERCC6, ERCC8, F5, FADD, FAH, FAN1, FARSA, FARSB, FBP1, FBXL4, FHL1, FLT1, FOCAD, FOXP3, G6PC1, GAA, GALT, GBA1, GCLC, GDF2, GFM1, GGCX, GIMAP5, GLRX5, GNE,
GNMT, GPD1, GPR35, GSTM3, GUK1, GYS2, HACD1, HADH, HADHA, HADHB, HAMP, HELLPAR, HFE, HJV, HLA-B, HLA-DQA1, HLA-DQB1, HMGCL, HMGCR, HMGCS2, HMOX1, HNF1B, HNF4A, HPD, HSD17B4,
HSD3B7, HSPB8, IARS1, IER3IP1, IFIH1, IFT172, IFT27, IFT56, IFT74, IKZF1, IL18BP, IL27RA, IL36RN, INPP5E, JAG1, JAK2, KCNN4, KIAA0586, KIF12, KIF23, KLF1, KRAS, LAMP2, LARGE1, LARS1,
LBR, LDB3, LDHA, LHX1, LIG3, LIPA, LIPT1, LMNA, LPIN1, LSM11, LYN, LYRM4, LYST, LZTFL1, MARS1, MED12, MICOS13, MICU1, MIF, MKKS, MKS1, MLIP, MOGS, MPV17, MRPL3,
MRPL44, MRPS16, MRPS2, MRPS28, MST1, MT-CO1, MT-CO3, MTM1, MTTP, MTX2, MVK, MYH9, MYO5B, NAXD, NBAS, NEK8, NFS1, NGLY1, NPHP1, NPHP3, NR1H4, NSMCE2, OBSCN, OCLN, OCRL,
OFD1, OTC, OTUD5, PACSIN3, PALB2, PALLD, PCK1, PCK2, PCYT1A, PEPD, PEX1, PEX13, PEX14, PEX16, PEX19, PEX2, PGM1, PHKA2, PHKB, PHKG2, PIGL, PKHD1, PMM2, PNPLA2, POLD1,
POLG, POLG2, PPOX, PRF1, PRIM1, PRKCD, PSKH1, PSMB4, PSMB8, PSMB9, PTCRA, PTPMT1, PYGL, RABL3, RACGAP1, RAG1, RAG2, RBCK1, RC3H1, RINT1, RNASEH2A, RNASEH2B, RNASEH2C, RNF220, RNU6ATAC,
RNU7-1, RPGRIP1L, RRAGC, RRM1, RRM2B, SAMHD1, SAR1B, SBDS, SC5D, SCAPER, SCLT1, SCO1, SDCCAG8, SDHD, SEMA4D, SEMA7A, SERAC1, SERPINA1, SH2B1, SLC11A1, SLC22A5, SLC25A13, SLC25A15, SLC25A20, SLC25A4,
SLC26A9, SLC2A2, SLC30A10, SLC35A2, SLC37A4, SLC51A, SLC51B, SLC6A14, SLC7A7, SLC9A3, SMAD4, SMPD1, SP110, SPTBN1, SRD5A3, SRP54, STAB1, STAT2, STEAP3, STOX1, STX11, STX1A, STXBP2, SUCLG1, SUPT7L,
TAFAZZIN, TANGO2, TCF4, TFAM, TFR2, TGFB1, TKFC, TMEM165, TMEM67, TP53, TRAPPC11, TREX1, TRIM32, TRMT10C, TRMU, TTC8, TULP3, TWNK, TYMP, UBR1, UGT1A1, UNC13D, UQCRB, UQCRC2, USP18,
USP53, VIPAS39, VMA12, VMA22, VPS13A, VPS33B, VPS50, WDPCP, WDR35, WDR83OS, WRN, XK, YARS2, ZNFX1
